Organism: Saccharomyces cerevisiae S288C
Source: Gene Ontology annotations
Aspect: biological process
Evidence codes: IMP mutant phenotype

Genes annotated directly (4):
- PML39 (Pml39p): involved in, IMP PMID:16162818
- IST3 (U2 snRNP complex subunit IST3): involved in, IMP PMID:15565172
- PML1 (Pml1p): involved in, IMP PMID:15565172; IMP PMID:16162818
- BUD13 (Bud13p): involved in, IMP PMID:15565172

Complexes and other annotated entities (1):
- RES complex: involved in, IMP PMID:15565172

GO term: maintenance of RNA location
Any process in which RNA is maintained in a location and prevented from moving elsewhere.
Identifier: GO:0051237
Synonyms: RNA retention
Parent terms: is a maintenance of location; part of RNA localization
